Organism: Danio rerio
Source: Alliance of Genome Resources disease annotations
Further genes annotated only to more specific terms: 1262
Evidence codes: IEA electronic annotation

Associated genes (15):
- camk2a (calcium/calmodulin dependent protein kinase II alpha): implicated via orthology, IEA based on CaMKII (Dme)
- camk2b1 (calcium/calmodulin dependent protein kinase II beta 1): implicated via orthology, IEA based on CaMKII (Dme)
- camk2d1 (calcium/calmodulin dependent protein kinase II delta 1): implicated via orthology, IEA based on CaMKII (Dme)
- camk2d2 (calcium/calmodulin dependent protein kinase II delta 2): implicated via orthology, IEA based on CaMKII (Dme)
- camk2g1 (calcium/calmodulin dependent protein kinase II gamma 1): implicated via orthology, IEA based on CaMKII (Dme)
- camk2g2 (calcium/calmodulin dependent protein kinase II gamma 2): implicated via orthology, IEA based on CaMKII (Dme)
- dhx16 (DEAH-box helicase 16): implicated via orthology, IEA based on DHX16 (Hsa)
- gdnfa (glial cell derived neurotrophic factor a): marker via orthology, IEA based on Gdnf (Rno)
- gdnfb (glial cell derived neurotrophic factor b): marker via orthology, IEA based on Gdnf (Rno)
- gpia (glucose-6-phosphate isomerase a): implicated via orthology, IEA based on GPI (Hsa)
- gpib (glucose-6-phosphate isomerase b): implicated via orthology, IEA based on GPI (Hsa)
- nrcama (neuronal cell adhesion molecule a): implicated via orthology, IEA based on NRCAM (Hsa)
- nrcamb (neuronal cell adhesion molecule b): implicated via orthology, IEA based on NRCAM (Hsa)
- rfc4 (replication factor C (activator 1) 4): implicated via orthology, IEA based on RFC4 (Hsa)
- trpv4 (transient receptor potential cation channel, subfamily V, member 4): implicated via orthology, IEA based on TRPV4 (Hsa)

Disease: neuromuscular disease
A neuropathy that affect the nerves that control the voluntary muscles.
Identifier: DOID:440
Synonyms: neuromuscular diseases; NEUROMUSCULAR DISORDER
Parent terms: is a musculoskeletal system disease; is a neuropathy
Child terms with annotated genes: congenital hypomyelinating neuropathy (4); muscular disease (949); Charcot-Marie-Tooth disease (128); motor neuron disease (276); neuromuscular junction disease (94); chronic fatigue syndrome (22)
